Organism: Schizosaccharomyces pombe
Source: Gene Ontology annotations
Aspect: cellular component
Evidence codes: IBA biological aspect of ancestor; IDA direct assay; IEA electronic annotation

Genes annotated directly (4):
- pop100 (Rnase P/MRP subunit): part of, IDA PMID:8223594
- pop4 (Rnase P/MRP subunit): part of, IEA; IBA
- pop5 (Rnase P/MRP subunit Pop5): part of, IEA
- rpp40 (Rnase P subunit): part of, IEA

Further genes annotated to more specific terms (7):
rpp1 pop8 rpr2 rpp21 pop23 pop7 pop6

GO term: ribonuclease P complex
A ribonucleoprotein complex that catalyzes cleavage of the leader sequence of precursor tRNAs (pre-tRNAs), generating the mature 5' end of tRNAs.
Identifier: GO:0030677
Synonyms: RNase P complex
Parent terms: is a endoribonuclease complex; is a ribonucleoprotein complex
Child terms with annotated genes: multimeric ribonuclease P complex (11)
